Organism: Homo sapiens
Source: miEAA, miRPathDB WikiPathways mature

microRNAs (13):
hsa-miR-138-5p, hsa-miR-142-3p, hsa-miR-146a-5p, hsa-miR-146b-5p, hsa-miR-21-5p, hsa-miR-2114-5p, hsa-miR-3174, hsa-miR-508-3p, hsa-miR-5087, hsa-miR-5093, hsa-miR-548e-5p, hsa-miR-5588-3p, hsa-miR-8069

microRNA set: Interleukin-1 Induced Activation of NF-kappa-B
